# Golgi to ER transport vesicle

Organism: Homo sapiens
Source: Enrichr library Jensen COMPARTMENTS
Set type: proteins located in a subcellular compartment
Resource: http://compartments.jensenlab.org/

Genes (22):
CDKN2A, GIPC1, GOLGA1, GRIP1, M6PR, MOGS, NGF, NTF4, NTRK1, NTS, PI3, PLCG1, PSMA6, RAB11A, RAB2A, RAB6A, RGS19, SHC1, STX18, STX5, TGOLN2, TMED10
